adenine transport
Rattus norvegicus, Gene Ontology annotations

The directed movement of adenine, 6-aminopurine, into, out of or within a cell, or between cells, by means of some agent such as a transporter or pore.

Identifier: GO:0015853
Synonyms: adenine transmembrane transport
Parent terms: is a purine nucleobase transport
Aspect: biological process
Evidence codes: IBA biological aspect of ancestor; IDA direct assay; IEA electronic annotation; ISO sequence orthology; ISS sequence or structural similarity

Genes annotated directly (3):
- Slc29a2 (solute carrier family 29 member 2): involved in, IDA PMID:12006583; IBA; ISO
- Slc29a1 (solute carrier family 29 member 1): involved in, ISS; IEA; ISO
- Slc43a3 (solute carrier family 43, member 3): involved in, IEA
